Organism: Homo sapiens
Source: GTRD 20.06 (part 4 of 6)
Method: at least one ChIP-seq meta-cluster of the factor in the promoter, -1000 to +100 bp from the transcription start site

Bound genes, continued:
HSD17B12, HSD17B14, HSD17B2, HSD17B3-AS1, HSD17B4, HSD17B6, HSD17B7, HSD17B7P2, HSD17B8, HSD3B7, HSD52, HSDL1, HSDL2, HSF1, HSF2, HSF2BP, HSF4, HSH2D, HSP90AA1, HSP90AB1, HSP90B1, HSPA12A, HSPA13, HSPA14, HSPA1A,
HSPA1B, HSPA1L, HSPA2, HSPA2-AS1, HSPA4, HSPA4L, HSPA5, HSPA5-DT, HSPA6, HSPA9, HSPB1, HSPB2, HSPB2-C11orf52, HSPB6, HSPB9, HSPBAP1, HSPBAP1P1, HSPBP1, HSPD1, HSPE1, HSPE1-MOB4, HSPG2, HSPH1, HTATIP2, HTATSF1,
HTD2, HTR1A, HTR5A, HTR7P1, HTRA2, HTT, HTT-AS, HUS1, HUWE1, HVCN1, HYAL1, HYAL2, HYAL3, HYCC1, HYCC2, HYKK, HYOU1, HYPK, IARS1, IARS2, IBA57, IBA57-DT, IBTK, ICA1, ICA1L,
ICAM1, ICAM2, ICAM3, ICAM4, ICAM4-AS1, ICE1, ICE2, ICMT, ICMT-DT, ID1, ID2, ID2-AS1, ID3, IDE, IDH1, IDH1-AS1, IDH2, IDH3A, IDH3B, IDH3G, IDI1, IDNK, IDS, IDUA, IER2,
IER3, IER3IP1, IER5, IER5L, IFFO1, IFFO2, IFI27L1, IFI30, IFI35, IFI6, IFIH1, IFIT1, IFIT3, IFITM2, IFITM3, IFNAR1, IFNGR1, IFNLR1, IFNWP19, IFRD1, IFRD2, IFT122, IFT140, IFT172, IFT20,
IFT22, IFT25, IFT27, IFT38, IFT43, IFT46, IFT52, IFT54, IFT56, IFT57, IFT70A, IFT70B, IFT74, IFT74-AS1, IFT80, IFT81, IFT88, IFTAP, IGBP1, IGDCC3, IGDCC4, IGF1, IGF1R, IGF2BP1, IGF2BP2,
IGF2BP2-AS1, IGF2BP3, IGFALS, IGFBP1, IGFBP3, IGFL4, IGFLR1, IGHMBP2, IGKV6D-41, IGLV1-40, IGLV1-44, IGLV1-47, IGLV1-51, IGLV10-54, IGLV11-55, IGLV3-21, IGLV6-57, IGLV9-49, IGLVV-66, IGSF23, IGSF8, IGSF9, IK, IKBIP, IKBKB,
IKBKB-DT, IKBKE, IKBKG, IKZF2, IKZF3, IKZF4, IKZF5, IL10RA, IL10RB, IL11RA, IL12A, IL13RA1, IL17B, IL17RA, IL17RB, IL17RC, IL17RD, IL1B, IL1R1, IL1RAP, IL1RN, IL21R, IL23A, IL27, IL2RB,
IL32, IL33R, IL34, IL40, IL4I1, IL4R, IL5, IL5RA, IL6R, IL6ST, IL6ST-DT, IL7, IL9R, IL9RP4, ILF2, ILF3, ILF3-DT, ILK, ILKAP, ILRUN, ILRUN-AS1, IMMP1L, IMMP2L, IMMT, IMP3,
IMP4, IMPA1, IMPA2, IMPACT, IMPDH2, IMPG1, INAFM1, INAVA, INCA1, INCENP, INF2, ING1, ING2, ING2-DT, ING3, ING4, ING5, INHA, INHBE, INIP, INKA1, INKA2, INKA2-AS1, INO80, INO80B,
INO80B-WBP1, INO80C, INO80D, INO80E, INPP1, INPP4A, INPP5A, INPP5B, INPP5D, INPP5F, INPP5J, INPP5K, INPPL1, INSIG2, INSL6, INSR, INSYN2B, INTS1, INTS10, INTS11, INTS12, INTS13, INTS14, INTS15, INTS2,
INTS3, INTS4, INTS5, INTS6, INTS6-AS1, INTS7, INTS8, INTS9, INTU, INVS, IP6K1, IP6K2, IPMK, IPO11, IPO13, IPO4, IPO5, IPO7, IPO8, IPO9, IPO9-AS1, IPPK, IQANK1, IQCB1, IQCC,
IQCE, IQCH, IQCH-AS1, IQCK, IQCN, IQGAP1, IQGAP2, IQGAP2-AS1, IQGAP3, IQSEC1, IQUB, IRAG1-AS1, IRAK1BP1, IRAK2, IRAK4, IREB2, IRF1, IRF2, IRF2-DT, IRF2BP1, IRF2BP2, IRF2BPL, IRF3, IRF9, IRGQ,
IRS1, IRX3, ISCA1, ISCA2, ISCU, ISG15, ISG20, ISG20L2, ISL2, ISLR2, ISM1, ISOC1, ISOC2, IST1, ISY1, ISY1-RAB43, ISYNA1, ITCH, ITFG1, ITFG2, ITFG2-AS1, ITGA1, ITGA10, ITGA2, ITGA2B,
ITGA3, ITGA5, ITGA6, ITGA7, ITGA9, ITGA9-AS1, ITGAE, ITGAL, ITGAV, ITGB1, ITGB1-DT, ITGB1BP1, ITGB2, ITGB3, ITGB3BP, ITGB4, ITGB5, ITIH1, ITIH3, ITIH4, ITK, ITLN2, ITM2B, ITM2C, ITPA,
ITPKA, ITPKC, ITPR1, ITPR1-DT, ITPR2, ITPRID2, ITPRIP, ITPRIPL1, ITSN1, ITSN2, IVD, IVNS1ABP, IWS1, IYD, IZUMO1, IZUMO4, JADE1, JADE2, JADE3, JAG1, JAG2, JAGN1, JAK1, JAK2, JAK3,
JAML, JARID2, JARID2-AS1, JDP2, JKAMP, JMJD1C, JMJD4, JMJD6, JMJD7, JMJD7-PLA2G4B, JMY, JOSD1, JOSD2, JPT1, JPT2, JPX, JRK, JRKL, JSRP1, JTB, JTB-DT, JUN, JUNB, JUND, JUP,
KAAG1, KALRN, KANK1, KANK2, KANK3, KANK4, KANSL1, KANSL1L, KANSL2, KANSL3, KANTR, KARS1, KAT14, KAT2A, KAT2B, KAT5, KAT6A, KAT6B, KAT7, KAT8, KATNA1, KATNAL2, KATNB1, KATNBL1, KATNIP,
KAZALD1, KAZALD1-DT, KAZN, KBTBD11-OT1, KBTBD2, KBTBD3, KBTBD4, KBTBD6, KBTBD6-DT, KBTBD7, KBTBD8, KCMF1, KCNAB2, KCNB1, KCNC1, KCNC3, KCNC4, KCND1, KCND2, KCNF1, KCNG3, KCNH1, KCNH2, KCNH3, KCNH4,
KCNH5, KCNH6, KCNIP1-AS1, KCNIP2, KCNIP2-AS1, KCNJ10, KCNJ11, KCNJ4, KCNK5, KCNMB3, KCNN2, KCNN3, KCNQ1OT1, KCNQ2, KCP, KCTD10, KCTD11, KCTD13, KCTD14, KCTD15, KCTD16, KCTD18, KCTD19, KCTD2, KCTD20,
KCTD21, KCTD21-AS1, KCTD3, KCTD5, KCTD6, KCTD7, KCTD8, KCTD9, KDELR1, KDELR2, KDELR3, KDF1, KDM1A, KDM1B, KDM2A, KDM2B, KDM3A, KDM3B, KDM4A, KDM4B, KDM4C, KDM4D, KDM5A, KDM5B, KDM5C,
KDM5D, KDM6A, KDM6B, KDM8, KDSR, KDSR-DT, KEAP1, KGD4, KHDC4, KHDRBS1, KHDRBS3, KHK, KHNYN, KHSRP, KIAA0040, KIAA0232, KIAA0319, KIAA0319L, KIAA0408, KIAA0513, KIAA0586, KIAA0753, KIAA0825, KIAA1143, KIAA1191,
KIAA1217, KIAA1328, KIAA1586, KIAA1614, KIAA1671, KIAA1958, KIAA2013, KICS2, KIDINS220, KIF11, KIF12, KIF13B, KIF14, KIF15, KIF16B, KIF17, KIF18A, KIF18B, KIF1B, KIF1C, KIF20A, KIF20B, KIF21A, KIF22, KIF23,
KIF23-AS1, KIF25, KIF27, KIF2A, KIF2C, KIF3A, KIF3B, KIF3C, KIF4A, KIF5B, KIF5C, KIF6, KIF7, KIF9, KIFAP3, KIFBP, KIFC1, KIFC2, KIFC3, KIN, KIRREL3, KISS1R, KITLG, KIZ, KLB,
KLC1, KLC2, KLC4, KLF10, KLF11, KLF13, KLF15, KLF16, KLF3, KLF4, KLF5, KLF6, KLF7, KLHDC10, KLHDC2, KLHDC3, KLHDC4, KLHDC8A, KLHDC8B, KLHDC9, KLHL11, KLHL12, KLHL17, KLHL18, KLHL2,
KLHL20, KLHL21, KLHL22, KLHL24, KLHL25, KLHL26, KLHL27, KLHL28, KLHL32, KLHL36, KLHL38, KLHL42, KLHL5, KLHL7, KLHL9, KLK2, KLK8, KLKB1, KLKP1, KLLN, KLRG1, KMO, KMT2A, KMT2B, KMT2C,
KMT2D, KMT5A, KMT5B, KMT5C, KNG1, KNL1, KNOP1, KNSTRN, KNTC1, KPNA1, KPNA2, KPNA3, KPNA4, KPNA5, KPNA6, KPNA7, KPNB1, KPNB1-DT, KPTN, KRABD2, KRABD3, KRABD4, KRABD5, KRAS, KRCC1,
KREMEN1, KRI1, KRIT1, KRR1, KRT10, KRT10-AS1, KRT18, KRT18P65, KRT19, KRT7, KRT7-AS, KRT8, KRT8P12, KRTAP3-1, KRTAP5-14P, KRTAP5-5, KRTAP5-7, KRTAP5-AS1, KRTCAP2, KRTDAP, KSR1, KTI12, KTN1, KXD1, KYAT1,
KYAT3, KYNU, L2HGDH, L3HYPDH, L3MBTL1, L3MBTL2, L3MBTL3, LACTB, LACTB2, LACTB2-AS1, LACTBL1, LAD1, LAMA2, LAMA3, LAMB1, LAMB2, LAMC1, LAMP1, LAMP2, LAMP3, LAMTOR1, LAMTOR2, LAMTOR3, LAMTOR4, LAMTOR5,
LAMTOR5-AS1, LANCL1, LANCL2, LAP3, LAPTM4A, LAPTM4B, LARGE1, LARP1, LARP1B, LARP4, LARP4B, LARP6, LARP7, LARS1, LARS2, LAS1L, LASP1, LATS1, LATS2, LAX1, LBHD1, LBR, LBX2, LBX2-AS1, LCA5,
LCAT, LCDR, LCLAT1, LCMT1, LCMT1-AS1, LCMT2, LCN10, LCN15, LCN2, LCN8, LCORL, LCP1, LCT-AS1, LDAF1, LDAH, LDB1, LDHA, LDHD, LDLR, LDLRAD4, LDLRAD4-AS3, LDLRAP1, LEAP2, LEF1, LEF1-AS1,
LEKR1, LEMD1, LEMD2, LEMD3, LENG1, LENG8, LENG8-AS1, LENG9, LEO1, LEPR, LEPROT, LEPROTL1, LETM1, LETM2, LETMD1, LFNG, LGALS1, LGALS2, LGALS3BP, LGALS8, LGALS8-AS1, LGALSL, LGI4, LGMN, LGR4,
LGR5, LGR6, LHFPL5, LHPP, LHX1, LHX1-DT, LHX2, LHX5, LHX6, LIAS, LIAT1, LIF-AS2, LIG1, LIG3, LIG4, LIM2, LIMCH1, LIMD1, LIMD2, LIME1, LIMK1, LIMS1, LIMS2, LIN28B, LIN28B-AS1,
LIN37, LIN52, LIN54, LIN7A, LIN7B, LIN7C, LIN9, LINC-PINT, LINC00112, LINC00200, LINC00216, LINC00229, LINC00240, LINC00242, LINC00261, LINC00303, LINC00310, LINC00316, LINC00339, LINC00355, LINC00454, LINC00466, LINC00467, LINC00471, LINC00479,
LINC00485, LINC00491, LINC00494, LINC00523, LINC00543, LINC00574, LINC00609, LINC00612, LINC00620, LINC00635, LINC00652, LINC00654, LINC00656, LINC00662, LINC00667, LINC00680, LINC00690, LINC00853, LINC00857, LINC00863, LINC00869, LINC00870, LINC00881, LINC00886, LINC00896,
LINC00898, LINC00910, LINC00917, LINC00921, LINC00929, LINC00939, LINC00957, LINC01011, LINC01012, LINC01013, LINC01029, LINC01074, LINC01089, LINC01091, LINC01098, LINC01101, LINC01115, LINC01116, LINC01124, LINC01126, LINC01128, LINC01134, LINC01140, LINC01144, LINC01149,
LINC01159, LINC01229, LINC01258, LINC01260, LINC01270, LINC01271, LINC01273, LINC01275, LINC01276, LINC01278, LINC01285, LINC01291, LINC01293, LINC01315, LINC01347, LINC01353, LINC01359, LINC01391, LINC01399, LINC01409, LINC01426, LINC01431, LINC01465, LINC01484, LINC01504,
LINC01506, LINC01524, LINC01547, LINC01549, LINC01558, LINC01569, LINC01572, LINC01586, LINC01600, LINC01607, LINC01609, LINC01623, LINC01629, LINC01635, LINC01703, LINC01730, LINC01739, LINC01750, LINC01767, LINC01770, LINC01775, LINC01778, LINC01820, LINC01829, LINC01843,
LINC01844, LINC01849, LINC01864, LINC01890, LINC01902, LINC01909, LINC01960, LINC01962, LINC01970, LINC01972, LINC01979, LINC01988, LINC01990, LINC02008, LINC02015, LINC02018, LINC02026, LINC02028, LINC02029, LINC02068, LINC02093, LINC02105, LINC02118, LINC02131, LINC02139,
LINC02166, LINC02168, LINC02175, LINC02193, LINC02202, LINC02210, LINC02210-CRHR1, LINC02226, LINC02236, LINC02268, LINC02274, LINC02275, LINC02280, LINC02281, LINC02288, LINC02321, LINC02323, LINC02324, LINC02331, LINC02348, LINC02352, LINC02356, LINC02361, LINC02363, LINC02366,
LINC02387, LINC02410, LINC02453, LINC02454, LINC02458, LINC02475, LINC02481, LINC02482, LINC02519, LINC02525, LINC02532, LINC02537, LINC02541, LINC02542, LINC02569, LINC02579, LINC02583, LINC02593, LINC02608, LINC02609, LINC02611, LINC02613, LINC02614, LINC02615, LINC02684,
LINC02709, LINC02716, LINC02724, LINC02739, LINC02747, LINC02762, LINC02764, LINC02777, LINC02800, LINC02851, LINC02863, LINC02872, LINC02880, LINC02884, LINC02897, LINC02901, LINC02944, LINC02950, LINC02958, LINC02961, LINC02980, LINC02983, LINC02985, LINC02987, LINC03009,
LINC03011, LINC03014, LINC03015, LINC03023, LINC03040, LINC03048, LINC03050, LINC03051, LINC03064, LINC03065, LINC03100, LINC03143, LINC03146, LINC03235, LINGO1, LINGO1-AS1, LINGO1-AS2, LINS1, LIPA, LIPC, LIPE, LIPG, LIPH, LIPT1, LIPT2,
LIPT2-AS1, LITAF, LITAFD, LITATS1, LIX1L, LIX1L-AS1, LL0XNC01-250H12.3, LLGL1, LLGL2, LLPH, LLPH-DT, LMAN1, LMAN1L, LMAN2, LMAN2L, LMBR1, LMBR1L, LMBRD1, LMBRD2, LMCD1, LMF2, LMLN, LMNA, LMNB1, LMNB1-DT,
LMNB2, LMNTD2, LMO1, LMO4, LMO7, LMOD1, LMTK1, LMTK2, LMTK3, LNC-LBCS, LNC-RHL1, LNCATV, LNCMB1, LNCOC1, LNCTAM34A, LNP1, LNPK, LNX2, LOC100128362, LOC100128770, LOC100130587, LOC100130612, LOC100131496, LOC100132857, LOC100288637,
LOC100419928, LOC100420647, LOC100421259, LOC100421402, LOC100422188, LOC100422399, LOC100505942, LOC100505985, LOC100506235, LOC100506405, LOC100506474, LOC100507053, LOC100507250, LOC100507562, LOC100652758, LOC100652967, LOC100996437, LOC100996660, LOC101926907, LOC101926948, LOC101927018, LOC101927269, LOC101927344, LOC101927468, LOC101927572,
LOC101927608, LOC101927609, LOC101927687, LOC101927702, LOC101927822, LOC101927993, LOC101928053, LOC101928450, LOC101928565, LOC101928796, LOC101928844, LOC101928881, LOC101928893, LOC101929270, LOC101929408, LOC101929488, LOC101929536, LOC101929566, LOC101929609, LOC101929657, LOC101929698, LOC102723324, LOC102723536, LOC102723834, LOC102723971,
LOC102724023, LOC102724087, LOC102724159, LOC102724594, LOC102724877, LOC105274304, LOC105369167, LOC105369187, LOC105369728, LOC105369885, LOC105370047, LOC105370103, LOC105370409, LOC105370460, LOC105370532, LOC105370777, LOC105370792, LOC105370906, LOC105370921, LOC105370941, LOC105371062, LOC105371083, LOC105371143, LOC105371430, LOC105371773,
LOC105371824, LOC105372165, LOC105372295, LOC105372430, LOC105372435, LOC105372480, LOC105372705, LOC105372725, LOC105372988, LOC105372990, LOC105373418, LOC105373440, LOC105373496, LOC105373888, LOC105374308, LOC105374796, LOC105376060, LOC105376805, LOC105376944, LOC105377134, LOC105377329, LOC105379109, LOC105379327, LOC107984643, LOC107984851,
LOC107984948, LOC107985532, LOC107986277, LOC112267969, LOC122526780, LOC124900192, LOC124900193, LOC124900217, LOC124900256, LOC124900275, LOC124900291, LOC124900316, LOC124900322, LOC124900339, LOC124900372, LOC124900380, LOC124900399, LOC124900400, LOC124900414, LOC124900476, LOC124900562, LOC124901355, LOC124901405, LOC124901449, LOC124901582,
LOC124902108, LOC124902280, LOC124902453, LOC124902629, LOC124902769, LOC124902860, LOC124903031, LOC124903387, LOC124903567, LOC124903629, LOC124903852, LOC124904048, LOC124904072, LOC124904154, LOC124904242, LOC124904332, LOC124904542, LOC124904613, LOC124904631, LOC124904634, LOC124904686, LOC124904695, LOC124904769, LOC124904795, LOC124904890,
LOC124904917, LOC124905119, LOC124906194, LOC124906209, LOC124906712, LOC124906892, LOC124907725, LOC124909425, LOC127814295, LOC158434, LOC284788, LOC388282, LOC642474, LOC646548, LOC730098, LOC730668, LOC791091, LOH12CR2, LONP1, LONP2, LONRF1, LONRF3, LOX, LOXHD1, LOXL3,
LOXL4, LPAR6, LPCAT1, LPCAT2, LPCAT3, LPCAT4, LPGAT1, LPGAT1-AS1, LPIN1, LPIN2, LPIN3, LPP, LPXN, LRAT, LRATD2, LRBA, LRCH1, LRCH3, LRCH4, LRFN2, LRFN3, LRFN4, LRG1, LRGUK, LRIF1,
LRIG1, LRIG2, LRIG2-DT, LRIG3, LRIG3-DT, LRMDA, LRP1, LRP10, LRP11, LRP12, LRP1B, LRP2BP, LRP3, LRP4, LRP4-AS1, LRP5L, LRP6, LRPAP1, LRPPRC, LRR1, LRRC1, LRRC14, LRRC20, LRRC23, LRRC27,
LRRC28, LRRC3, LRRC3-DT, LRRC34, LRRC36, LRRC37A3, LRRC37A5P, LRRC37B, LRRC40, LRRC41, LRRC42, LRRC45, LRRC46, LRRC47, LRRC49, LRRC4C, LRRC51, LRRC56, LRRC57, LRRC58, LRRC59, LRRC61, LRRC63, LRRC71, LRRC74B,
LRRC75B, LRRC8A, LRRC8B, LRRC8C, LRRC8C-DT, LRRC8D, LRRC8E, LRRC9, LRRCC1, LRRD1, LRRFIP1, LRRFIP2, LRRIQ1, LRRIQ3, LRRTM2, LRRTM3, LRSAM1, LRWD1, LSAMP, LSG1, LSM1, LSM10, LSM11, LSM12, LSM14A,
LSM14B, LSM2, LSM4, LSM5, LSM6, LSM7, LSM8, LSMEM1, LSP1, LSP1P4, LSR, LSS, LTA4H, LTAP1, LTB4R2, LTBP1, LTBP3, LTBP4, LTBR, LTF, LTN1, LTO1, LTV1, LUC7L, LUC7L2,
LUC7L3, LUCAT1, LURAP1L, LURAP1L-AS1, LUZP1, LY6G5C, LY6S-AS1, LYAR, LYNX1, LYPD5, LYPLA1, LYPLA2, LYPLAL1, LYPLAL1-DT, LYRM1, LYRM2, LYRM4, LYRM7, LYSET, LYSMD1, LYSMD2, LYSMD3, LYSMD4, LYST, LYVE1,
LYZ, LZIC, LZTFL1, LZTR1, LZTS1, LZTS2, LZTS3, M6PR, MAB21L3, MAB21L4, MACF1, MACIR, MACO1, MACROD1, MACROD2, MACROH2A1, MACROH2A2, MAD1L1, MAD2L1, MAD2L1BP, MAD2L2, MADCAM1, MADD, MAEA, MAF,
MAF1, MAFA, MAFB, MAFF, MAFG, MAFG-AS1, MAFK, MAFTRR, MAG, MAGEA12, MAGEA8, MAGEB1, MAGEB2, MAGEC2, MAGED1, MAGED2, MAGEF1, MAGEH1, MAGI1, MAGI1-IT1, MAGI2-AS3, MAGI3, MAGIX, MAGOH, MAGOH-DT,
MAGOHB, MAGT1, MAHAC, MAIP1, MAK, MAK16, MALAT1, MALSU1, MALT1, MAMDC2, MAMDC4, MAML1, MAML2, MAML3, MAMSTR, MAN1A1, MAN1A2, MAN1B1, MAN1B1-DT, MAN1C1, MAN2A1, MAN2A2, MAN2B2, MAN2C1, MANBAL,
MANCR, MANEA, MANEA-DT, MANEAL, MANF, MANSC1, MAOA, MAOB, MAP1A, MAP1B, MAP1LC3A, MAP1LC3B, MAP1S, MAP2, MAP2K1, MAP2K2, MAP2K3, MAP2K4, MAP2K5, MAP2K5-DT, MAP2K6, MAP2K7, MAP3K1, MAP3K10, MAP3K11,
MAP3K12, MAP3K13, MAP3K14, MAP3K19, MAP3K2, MAP3K2-DT, MAP3K20, MAP3K3, MAP3K4, MAP3K4-AS1, MAP3K5, MAP3K6, MAP3K7, MAP3K8, MAP3K9, MAP3K9-DT, MAP4, MAP4K1, MAP4K1-AS1, MAP4K2, MAP4K3, MAP4K3-DT, MAP4K4, MAP4K5, MAPDA,
MAPK1, MAPK11, MAPK13, MAPK14, MAPK1IP1L, MAPK6, MAPK6-DT, MAPK7, MAPK8, MAPK8IP1, MAPK8IP2, MAPK8IP3, MAPK9, MAPKAP1, MAPKAPK2, MAPKAPK3, MAPKAPK5, MAPKAPK5-AS1, MAPKBP1, MAPRE1, MAPRE2, MAPRE3, MAPT, MARCHF10, MARCHF2,
MARCHF3, MARCHF4, MARCHF5, MARCHF6, MARCHF6-DT, MARCHF7, MARCHF8, MARCHF9, MARCKS, MARCKSL1, MARF1, MARK2, MARK3, MARK4, MARS1, MARS2, MARVELD2, MASP1, MASP2, MAST1, MAST2, MAST3, MAST4, MASTL, MAT1A,
MAT2A, MAT2B, MATCAP1, MATCAP2, MATK, MATN1-AS1, MATN3, MATR3, MAU2, MAX, MAZ, MB, MBD1, MBD2, MBD3, MBD3L1, MBD4, MBD5, MBD6, MBIP, MBL2, MBLAC1, MBLAC2, MBNL1, MBNL1-AS1,
MBNL2, MBNL3, MBOAT2, MBOAT4, MBOAT7, MBP, MBTD1, MBTPS1, MBTPS2, MC3R, MC5R, MCAM, MCAT, MCCC1, MCEE, MCF2L, MCF2L2, MCFD2, MCL1, MCM10, MCM2, MCM3, MCM3AP, MCM3AP-AS1, MCM4,
MCM5, MCM6, MCM7, MCM8, MCM8-AS1, MCM9, MCMBP, MCOLN1, MCPH1, MCPH1-DT, MCRIP1, MCRIP2, MCRS1, MCTP1, MCTP2, MCTS1, MCTS2, MCU, MCUB, MCUR1, MDC1, MDH1, MDH1B, MDH2, MDK,
MDM2, MDM4, MDN1, MDP1, MDS2, ME2, MEA1, MEAF6, MEAK7, MECOM, MECP2, MECR, MED1, MED10, MED11, MED12L, MED13, MED13L, MED14, MED15, MED15P9, MED16, MED17, MED18, MED19,
MED20, MED21, MED22, MED23, MED24, MED25, MED26, MED27, MED28, MED28-DT, MED29, MED30, MED31, MED4, MED6, MED7, MED8, MED9, MEF2A, MEF2C-AS1, MEF2C-AS2, MEF2D, MEGF11, MEGF8, MEGF9,
MEI1, MEIG1, MEIS1, MEIS2, MEMO1, MEMO1P4, MEN1, MEP1A, MEPCE, MESD, MEST, MET, METAP1, METAP1D, METAP2, Metazoa_SRP, METTL1, METTL13, METTL14, METTL14-DT, METTL15, METTL16, METTL17, METTL18, METTL21A,
METTL22, METTL23, METTL25, METTL25B, METTL26, METTL2A, METTL2B, METTL3, METTL4, METTL5, METTL8, METTL9, MEX3A, MEX3B, MEX3C, MEX3D, MFAP1, MFAP3, MFF, MFF-DT, MFGE8, MFN1, MFN2, MFSD1, MFSD11,
MFSD12, MFSD2A, MFSD2B, MFSD8, MGA, MGAT1, MGAT2, MGAT4A, MGAT5, MGAT5B, MGC16275, MGME1, MGRN1, MGST2, MGST3, MHENCR, MIA2, MIA2-AS1, MIA3, MIAT, MIATNB, MIB1, MIB2, MICA, MICAL1,
MICAL3, MICALL1, MICB, MICOS10, MICOS10-DT, MICOS13, MICU1, MICU2, MICU3, MID1IP1, MIDEAS, MIDN, MIEF1, MIEF2, MIEN1, MIER1, MIER2, MIER3, MIF, MIF4GD, MIF4GD-DT, MIGA1, MIGA2, MIIP, MILIP,
MIMS1, MIMS2, MIMT1, MINCR, MINDY1, MINDY2, MINDY2-DT, MINDY3, MINK1, MINPP1, MIOX, MIPEP, MIPEPP3, MIPOL1, MIR100HG, MIR101-2, MIR1245B, MIR1250, MIR1273C, MIR1293, MIR1302-3, MIR132, MIR1322, MIR1323, MIR138-1,
MIR145, MIR148A, MIR152, MIR153-1, MIR1538, MIR17HG, MIR181A2HG, MIR190B, MIR191, MIR1915, MIR1915HG, MIR193BHG, MIR194-1, MIR194-2HG, MIR208A, MIR210, MIR210HG, MIR2113HG, MIR212, MIR22HG, MIR300, MIR301B, MIR30C1, MIR3124, MIR3131,
MIR3143, MIR3154, MIR3155A, MIR3161, MIR3178, MIR3180-4, MIR3180-5, MIR3181, MIR3185, MIR3188, MIR3189, MIR3190, MIR3195, MIR3196, MIR3199-2, MIR320A, MIR325HG, MIR34AHG, MIR3613, MIR3646, MIR3649, MIR3659, MIR3661, MIR3678, MIR3681HG,
MIR375, MIR378A, MIR378D2HG, MIR3912, MIR3913-1, MIR3926-2, MIR3928, MIR3936HG, MIR3939, MIR3976HG, MIR429, MIR4300HG, MIR4309, MIR4317, MIR4421, MIR4425, MIR4435-2HG, MIR4437, MIR4441, MIR4449, MIR4453HG, MIR4458HG, MIR4466, MIR4470, MIR4479,
MIR449C, MIR4500HG, MIR4512, MIR4515, MIR4519, MIR4521, MIR4522, MIR4525, MIR4536-1, MIR4638, MIR4645, MIR4664, MIR4665, MIR4672, MIR4673, MIR4710, MIR4715, MIR4716, MIR4726, MIR4727, MIR4729, MIR4733, MIR4734, MIR4736, MIR4754,
MIR4757, MIR4766, MIR4795, MIR4999, MIR5087, MIR5091, MIR5093, MIR5188, MIR5191, MIR5197, MIR548AL, MIR548AQ, MIR548H2, MIR549A, MIR5588, MIR567, MIR5694, MIR5696, MIR5707, MIR5708, MIR592, MIR6068, MIR6081, MIR6089, MIR638,
MIR6731, MIR6771, MIR6781, MIR6790, MIR6821, MIR6853, MIR6860, MIR7-3, MIR7-3HG, MIR7155, MIR7157, MIR759, MIR760, MIR762HG, MIR7843, MIR7845, MIR7850, MIR7973-1, MIR7974, MIR7977, MIR9-1HG, MIR9-3HG, MIR924HG, MIR933, MIR99AHG,
MIRLET7I, MIRLET7IHG, MIS12, MIS18A, MIS18A-AS1, MIS18BP1, MISFA, MISO1, MISP3, MITD1, MITF, MIX23, MIXL1, MKI67, MKKS, MKLN1, MKLN1-AS, MKNK1, MKNK2, MKRN1, MKRN2, MKRN3, MKS1, MLEC, MLF1,
MLF1-DT, MLF2, MLH1, MLH3, MLKL, MLLT1, MLLT10, MLLT3, MLLT6, MLPH, MLST8, MLX, MLXIP, MLXIPL, MLYCD, MMAB, MMACHC, MMADHC, MMADHC-DT, MMD, MMP14, MMP15, MMP17, MMP20, MMP24OS,
MMRN1, MMS19, MMS22L, MMUT, MNAT1, MND1, MNMIP1, MNS1, MNT, MNX1, MOAP1, MOB1A, MOB1B, MOB3A, MOB3C, MOB4, MOCOS, MOCS1, MOCS2, MOCS2-DT, MOCS3, MOGAT2, MOGAT3, MOGS, MOK,
MON1A, MON1B, MON2, MORC1, MORC2, MORC3, MORC4, MORF4L1, MORF4L2, MORN1, MORN2, MORN4, MORN5, MOSMO, MOSPD2, MOSPD3, MOV10, MOV10L1, MPC1, MPC2, MPDU1, MPDU1-AS1, MPG, MPHOSPH10, MPHOSPH6,
MPHOSPH8, MPHOSPH9, MPI, MPIG6B, MPLKIP, MPND, MPP2, MPPE1, MPRIP, MPST, MPV17, MPV17L, MPV17L2, MPZ, MPZL1, MPZL2, MPZL3, MR1, MRAS, MRC2, MRE11, MREG, MRFAP1, MRFAP1L1, MRFAP1L2,
MRGBP, MRGPRF-AS1, MRGPRG-AS1, MRI1, MRM1, MRM2, MRM3, MRNIP, MRNIP-DT, MRO, MROCKI, MROH1, MROH3P, MROH7, MROH8, MRPL1, MRPL10, MRPL11, MRPL12, MRPL13, MRPL14, MRPL15, MRPL16, MRPL17, MRPL18,
MRPL19, MRPL2, MRPL20, MRPL20-AS1, MRPL21, MRPL22, MRPL24, MRPL27, MRPL28, MRPL3, MRPL30, MRPL32, MRPL33, MRPL34, MRPL35, MRPL36, MRPL37, MRPL38, MRPL39, MRPL4, MRPL40, MRPL41, MRPL42, MRPL43, MRPL44,
MRPL45, MRPL46, MRPL47, MRPL48, MRPL49, MRPL50, MRPL51, MRPL52, MRPL53, MRPL54, MRPL55, MRPL57, MRPL9, MRPS10, MRPS11, MRPS12, MRPS14, MRPS15, MRPS16, MRPS17, MRPS18A, MRPS18B, MRPS18C, MRPS2, MRPS21,
MRPS22, MRPS23, MRPS24, MRPS25, MRPS26, MRPS27, MRPS28, MRPS30, MRPS30-DT, MRPS31, MRPS31P5, MRPS33, MRPS34, MRPS35, MRPS5, MRPS7, MRPS9, MRPS9-AS2, MRRF, MRS2, MRTFA, MRTFB, MRTO4, MSANTD2, MSANTD2-AS1,
MSANTD3, MSANTD4, MSC-AS1, MSH2, MSH5, MSH5-SAPCD1, MSH6, MSI2, MSL1, MSL2, MSL3, MSL3P1, MSMO1, MSMP, MSRA, MSRB1, MSRB2, MST1, MST1L, MST1R, MSTO1, MSX1, MT-CO1, MT-CYB, MT-ND1,
MT-ND4, MT-ND4L, MT-TH, MT-TL1, MT-TL2, MT-TQ, MT-TR, MT-TS2, MT-TW, MT1A, MT1E, MT1F, MT1G, MT2A, MTA1, MTA2, MTA3, MTAP, MTARC1, MTARC2, MTBP, MTCH1, MTCH2, MTCL1, MTCL2,
MTCO3P12, MTCO3P47, MTCP1, MTERF1, MTERF2, MTERF3, MTERF4, MTF1, MTF2, MTFMT, MTFP1, MTFR1, MTFR1L, MTFR2, MTG1, MTG2, MTHFD1L, MTHFD2, MTHFD2L, MTHFR, MTHFSD, MTIF2, MTIF3, MTLN, MTM1,
MTMR10, MTMR11, MTMR12, MTMR14, MTMR2, MTMR4, MTMR9, MTNAP1, MTND5P11, MTO1, MTOR, MTPAP, MTPN, MTR, MTRES1, MTREX, MTRF1, MTRF1L, MTRFR, MTRR, MTSS1, MTSS2, MTTP, MTURN, MTUS1,
MTUS1-DT, MTX1, MTX2, MTX3, MUC1, MUC12, MUC12-AS1, MUC13, MUC3A, MUCL1, MUL1, MUS81, MUTYH, MVB12A, MVB12B, MVD, MVK, MVP, MX1, MX2, MXD1, MXD3, MXD4, MXI1, MXRA7,
MXRA8, MYADM, MYBBP1A, MYBL1, MYBL2, MYBPC1, MYBPHL, MYC, MYCBP, MYCBP2, MYCBPAP, MYCL, MYD88, MYDGF, MYG1, MYH10, MYH14, MYH7, MYH9, MYH9-DT, MYL11, MYL12-AS1, MYL12A, MYL12B, MYL5,
MYL6, MYL6B, MYL6B-AS1, MYLIP, MYLK3, MYNN, MYO10, MYO15A, MYO15B, MYO18A, MYO19, MYO1A, MYO1B, MYO1B-AS1, MYO1C, MYO1D, MYO1E, MYO1F, MYO3B-AS1, MYO5C, MYO6, MYO7A, MYO9A, MYO9B, MYOM1,
MYOM2, MYOM3, MYORG, MYPOP, MYRF, MYSM1, MYT1L, MZB1, MZF1, MZT1, MZT2A, MZT2B, N4BP1, N4BP2L1, N4BP2L2, NAA10, NAA11, NAA15, NAA16, NAA20, NAA25, NAA30, NAA35, NAA38, NAA40,
NAA50, NAA60, NAA80, NAAA, NAALAD2, NAALADL1, NAB1, NAB2, NABP1, NABP2, NACA, NACA4P, NACAD, NACC1, NADK2, NADSYN1, NAE1, NAF1, NAGA, NAGK, NAGLU, NAGPA, NAGS, NAIF1, NALF1,
NALF2, NAMPT, NAMPT-AS1, NANOS1, NANOS3, NANP, NANS, NAP1L1, NAP1L4, NAPA, NAPB, NAPEPLD, NAPG, NARF, NARF-AS2, NARS1, NARS2, NASP, NAT1, NAT10, NAT14, NAT2, NAT8, NAT9, NATD1,
NAV2, NAV2-AS3, NAXD, NAXD-AS1, NAXE, NBAS, NBEAL1, NBEAL2, NBN, NBPF1, NBPF11, NBPF12, NBPF15, NBPF19, NBPF25P, NBPF26, NBPF3, NBR1, NBR2, NCAM1, NCAM1-AS2, NCAPD2, NCAPD3, NCAPG, NCAPG2,
NCAPH, NCAPH2, NCBP1, NCBP2, NCBP2AS2, NCBP2L, NCBP3, NCDN, NCEH1, NCK1, NCK1-DT, NCK2, NCKAP1, NCKAP5L, NCKIPSD, NCLN, NCOA1, NCOA2, NCOA3, NCOA4, NCOA5, NCOA5LP, NCOA6, NCOA7, NCOR1,
NCOR2, NCR3LG1, NCSTN, NDC1, NDC80, NDE1, NDEL1, NDFIP1, NDFIP2, NDFIP2-AS1, NDOR1, NDRG1, NDRG2, NDRG3, NDRG4, NDST1, NDST2, NDUFA10, NDUFA11, NDUFA12, NDUFA13, NDUFA2, NDUFA3, NDUFA5, NDUFA6,
NDUFA6-DT, NDUFA7, NDUFA8, NDUFA9, NDUFAB1, NDUFAF1, NDUFAF2, NDUFAF3, NDUFAF4, NDUFAF5, NDUFAF6, NDUFAF7, NDUFAF8, NDUFB1, NDUFB10, NDUFB11, NDUFB2, NDUFB2-AS1, NDUFB3, NDUFB4, NDUFB5, NDUFB6, NDUFB7, NDUFB8, NDUFB9,
NDUFC1, NDUFC2, NDUFC2-KCTD14, NDUFS1, NDUFS2, NDUFS3, NDUFS4, NDUFS5, NDUFS6, NDUFS7, NDUFS8, NDUFV1, NDUFV1-DT, NDUFV2, NDUFV2-AS1, NDUFV3, NEAT1, NECAB2, NECAB3, NECAP1, NECAP2, NECTIN1, NECTIN2, NECTIN4, NEDD1,
NEDD4, NEDD4L, NEDD8, NEDD8-MDP1, NEDD9, NEIL1, NEIL2, NEIL3, NEK1, NEK10, NEK11, NEK2, NEK2-DT, NEK4, NEK5, NEK6, NEK7, NEK8, NEK9, NELFA, NELFB, NELFCD, NELFE, NEMF, NEMP1,
NEMP2-DT, NEO1, NEPRO-AS1, NES, NET1, NETO2, NEU1, NEU4, NEURL2, NEURL3, NEURL4, NEXN, NF1, NF2, NFAT5, NFATC2, NFATC2IP, NFATC3, NFATC4, NFE2, NFE2L1, NFE2L1-DT, NFE2L2, NFE2L3, NFE4,
NFIA, NFIA-AS1, NFIB, NFIC, NFIL3, NFIX, NFKB1, NFKB2, NFKBIA, NFKBIB, NFKBID, NFKBIE, NFKBIL1, NFKBIZ, NFRKB, NFS1, NFU1, NFX1, NFXL1, NFYA, NFYB, NFYC, NGDN, NGEF, NGFR,
NGLY1, NGRN, NHERF1, NHERF2, NHLRC1, NHLRC2, NHLRC3, NHLRC4, NHP2, NHSL1, NHSL3, NIBAN1, NIBAN2, NIBAN3, NICN1, NID1, NIF3L1, NIFK, NIFK-AS1, NIN, NINJ1, NINJ2, NINL, NIP7, NIPA2,
NIPAL1, NIPAL3, NIPBL, NIPSNAP1, NIPSNAP2, NISCH, NIT1, NIT2, NKAIN1, NKAIN4, NKAP, NKAPD1, NKAPP1, NKD1, NKILA, NKIRAS1, NKIRAS2, NKPD1, NKRF, NKTR, NKX2-1, NKX3-2, NKX6-3, NLE1, NLGN2,
NLK, NLN, NLRC4, NLRC5, NLRP1, NLRP12, NLRP14, NLRX1, NMBR, NMD3, NME1, NME1-NME2, NME2, NME4, NME6, NME7, NME9, NMNAT1, NMRAL1, NMRAL2P, NMRK1, NMT1, NNMT, NNT, NOA1,
NOAZFP, NOB1, NOC2L, NOC2LP1, NOC3L, NOC4L, NOCT, NOD1, NOD2, NODAL, NOL10, NOL11, NOL12, NOL3, NOL4, NOL4L, NOL4L-AS1, NOL6, NOL7, NOL8, NOL9, NOLC1, NOM1, NOMO1, NOMO2,
NOMO3, NONO, NOP10, NOP14, NOP16, NOP2, NOP53, NOP56, NOP58, NOP9, NOPCHAP1, NORAD, NOS2, NOS3, NOSIP, NOSTRIN, NOTCH2NLA, NOTCH2P1, NOVA1, NOVA1-DT, NOVA2, NOX5, NOXA1, NOXO1, NPAS1,
NPAS2, NPAT, NPBWR2, NPC1, NPC1L1, NPC2, NPDC1, NPEPPS, NPFFR2, NPHP1, NPHP3, NPHP3-ACAD11, NPHP3-AS1, NPHP4, NPHS1, NPIPB2, NPL, NPLOC4, NPM1, NPM2, NPM3, NPPA-AS1, NPPB, NPPC, NPR1,
NPR3, NPRL2, NPRL3, NPTN, NPTXR, NPW, NQO1, NQO1-AS1, NQO1-DT, NQO2, NQO2-AS1, NR0B2, NR1D1, NR1D2, NR1H2, NR1H3, NR1H4, NR1I2, NR1I3, NR2C1, NR2C2, NR2C2AP, NR2F1, NR2F1-AS1, NR2F2,
NR2F2-AS1, NR2F6, NR3C1, NR3C2, NR4A1, NR4A2, NR4A3, NR5A2, NR6A1, NRARP, NRAS, NRAV, NRBF2, NRBP1, NRDC, NRDE2, NREP, NRF1, NRG2, NRG4, NRGN, NRIP1, NRIP3, NRIP3-DT, NRL,
NRN1L, NRP1, NRSN2, NRSN2-AS1, NRTN, NRXN1, NRXN2, NSA2, NSD2, NSD3, NSDHL, NSFL1C, NSG2, NSL1, NSMAF, NSMCE1, NSMCE1-DT, NSMCE2, NSMCE3, NSMCE4A, NSMF, NSRP1, NSUN3, NSUN4, NSUN5,
NSUN6, NT5C, NT5C2, NT5C3A, NT5C3B, NT5DC1, NT5DC2, NT5DC3, NT5DC4, NT5E, NT5M, NTAN1, NTAQ1, NTF3, NTHL1, NTMT1, NTPCR, NTRK1, NTRK3, NTRK3-AS1, NUB1, NUBP1, NUBP2, NUBPL, NUCB1

Factor: ATF1 (activating transcription factor 1)
